# LHX5 (LIM homeobox 5)

Organism: Homo sapiens
Source: ChEA3 tissue library, breast
Content: genes co-expressed with the factor in samples of this tissue

Co-expressed genes (299):
RP11-432M8.1 RP11-548K12.12 OR2M7 OR2AT2P OR5D3 MTND6P1 AC008173.1 RP11-703P11.1 RP11-468N14.6 MIPEPP2 OR4S2 PIGPP2 PRSS58 RPS15AP7 RPA2P2 OR4C50P OR7G15P OR10AB1P RP1-127L4.10 C11orf42 GAPDHP34 CIMIP7 SIGLEC7 OR10J1 OR13C7
OR52H2P OR4C2P OR9M1P SLCO3A1 MTCO2P6 ATG3P1 MIX23P2 RP11-147B8.1 AMELY RCVRN MT1JP RP11-30P21.2 UBQLN3 CTD-2533K21.3 FDPSP6 OR2AM1P CCDC70 USF2 OR4D2 TPM3P3 OR2S2 KCNJ18 GPR6 HSPD1P14 DNAJC19P9
CTD-2620I22.2 RP11-308N19.5 RP11-125H8.1 RPS23P1 OR7G3 RP11-235D19.4 RP11-611O2.2 IGLV8OR8-1 AP004289.2 OR1L6 OR8T1P RP11-40H19.1 SOX30 RP11-632K21.3 C16orf90 RNF157 PTTG2 RP11-558F24.2 OR7E148P RP11-548K12.13 RBM17P3 OR52Z1 CFAP65 RP11-456N14.6 OR11H4
BMS1P21 OR4D1 DUSP26 RP11-494M8.1 OR2T34 HK2P1 ABHD17AP4 TSKS RTL1 NAB2 OR10J8P FSHB OR3A1 OR10J3 HROB OR2F1 BTF3P11 COX6CP2 RBM22P12 RP11-747I9.1 RP11-265B8.5 RP11-384B12.2 ENO4 GGT7 RP1-142F18.2
OR4D7P AC006026.9 NRXN1 DLG4 RP11-560I19.2 KCTD8 OR52N4 GPR45 OR1J1 CACYBPP1 RP11-735A19.2 HNRNPCP3 TAAR8 SLC10A4 OR7A3P NDUFS8 EEF1A1P32 SLC16A6P1 CTNND2 DUX4L4 RP11-368M16.10 CCDC60 GJA8 FOXB2 OR2D2
CYP26A1 KCNG2 AC108938.5 C22orf31 FAM27E3 OR7C2 KDM4E CTD-2613O8.1 SIGLEC17P PITPNM2 IFITM5 NPM1P10 NYAP1 RP11-178D12.2 BRD7P2 CTD-2290P7.1 MRPS11P1 RP11-452K12.6 CAMKV CNGA2 RPL7P34 RPSAP44 ZNF736P9Y CACNA1I CTD-2270N23.1
HMX3 NDFIP1P1 CTD-2054N24.1 SYT2 GTF3AP1 RABEPKP1 AP1B1P1 BHLHE22 NPM1P17 ASIC5 KLF7 PGAM1P5 RP11-306K13.1 SPRR2B OR52K3P EEF1A1P33 AC092573.2 PGAM2 FAM186B RP11-341A11.3 ULBP3 MAP2K4P1 KLF7P1 RP11-173G21.1 RP11-69L16.5
ADRA1A OR52U1P CH507-210P18.3 VEZF1P1 ARMC12 OR10J2P NAP1L5 TRPM3 R3HDM2P2 TTC9B HNRNPCP7 C1QL4 SSU72L6 FEV RP11-6L6.2 CCL15 SERTM1 SPATC1 SAP18P2 FEZF1 ACOD1 TRAV13-2 ARMH4 AC115115.4 OR51D1
KCNQ4 PRKACG OR52E8 CRYBA1 AAAS OR8C1P MTCO1P31 OR2AT1P KLF16 RP11-973N13.2 KCNMB2 TGFB1 RP11-249L12.1 AC005559.3 MTCO1P6 OR2T6 IGHV1OR15-9 SPRR2F OR52E5 RP11-358N4.3 LRFN1 RP4-576H24.4 AC012497.2 RPL7AP6 MT1M
LSM7 AKAP3 PABPC1L2A GRIK4 CD2BP2 PPP1R2B TCP11X3P RP11-134E15.2 RHOH SST RP11-497J7.1 CHTF8P1 RP3-348I23.3 SALL4P1 PAPPA2 ISL2 OR1E3 OR11H7 EEF1A1P42 DNAI1 ABCF2P1 OR2T3 CTD-3162L10.5 GRIN2A RPE65
FRZB RP11-241F15.5 UNC5CL CA15P2 GRIN2D WRAP53 OR52K2 ZSWIM9 MAPKAPK3 VSX2 KDM3A TMEM196 SIRPAP1 PM20D1 SOX14 DQX1 RP11-401E5.2 TULP1 OR4C6 NTRK3 AKR1B1P7 SNAP23P1 TARDBPP2 FMO6P EEF1A1P27
OR5AP1P CFL1P4 PDE11A CCDC134 KLHL10 RBM10 GARIN2 KLK13 VPS35P1 SCN5A RXFP3 GALNT8 SCN7A MYBPH RPL7P20 DMAC2 MYLKP1 ATXN7L2 HNRNPKP4 ADAT3 TM6SF2 HCFC2 RP11-347C18.4 ADAM1B
